Organism: Homo sapiens
Source: Alliance of Genome Resources disease annotations
Evidence codes: IAGP association of genotype and phenotype

Associated genes (1):
- FOXRED1 (FAD dependent oxidoreductase domain containing 1): implicated, IAGP

Disease: nuclear type mitochondrial complex I deficiency 19
A nuclear type mitochondrial complex I deficiency that has material basis in homozygous or compound heterozygous mutation in the FOXRED1 gene on chromosome 11q24.2.
Identifier: DOID:0112085
Synonyms: FOXRED1-RELATED CONDITION; FOXRED1-RELATED DISORDERS; MC1DN19
Parent terms: is a autosomal recessive disease; is a nuclear type mitochondrial complex I deficiency
